# PANCREATIC PROTEOLYTIC ENZYMES

Organism: Homo sapiens
Source: DGIdb

Targets (4):
- PTHLH (parathyroid hormone like hormone): NCI
- ITGB2 (integrin subunit beta 2): NCI
- CDH1 (cadherin 1): NCI
- HGF (hepatocyte growth factor): NCI
